# alpha DNA polymerase:primase complex

Organism: Macaca mulatta
Source: Gene Ontology annotations
Aspect: cellular component
Evidence codes: IBA biological aspect of ancestor; IEA electronic annotation

A complex of four polypeptides, comprising large and small DNA polymerase alpha subunits and two primase subunits, which are capable of catalyzing the synthesis of an RNA primer on the lagging strand of replicating DNA and the subsequent synthesis of a small stretch of DNA. The smaller of the two primase subunits alone can catalyze oligoribonucleotide synthesis.

Genes annotated directly (5):
- POLA1 (DNA polymerase alpha 1, catalytic subunit): part of, IEA; IBA
- POLA2 (DNA polymerase alpha 2, accessory subunit): part of, IBA; IEA
- PRIM1 (DNA primase subunit 1): part of, IEA; IBA
- PRIM2 (DNA primase subunit 2): part of, IBA; IEA
- TWNK (twinkle mtDNA helicase): part of, IEA

Identifier: GO:0005658
Synonyms: DNA polymerase alpha:primase complex; heterotetrameric polymerase alpha holoenzyme
Parent terms: is a DNA polymerase complex; is a nuclear DNA-directed RNA polymerase complex; part of nuclear replisome
